# D-aspartate transmembrane transport

Organism: Mus musculus
Source: Gene Ontology annotations
Aspect: biological process
Evidence codes: IEA electronic annotation; ISO sequence orthology

The process in which D-aspartate, the D-enantiomer of the anion of (2R)-2-aminobutanedioic acid  is transported across a lipid bilayer, from one side of a membrane to the other, by means of some agent such as a transporter or pore.

Genes annotated directly (1):
- Slc1a1 (solute carrier family 1 (neuronal/epithelial high affinity glutamate transporter, system Xag), member 1): involved in, IEA; ISO

Further genes annotated to more specific terms (5):
Ntsr1, Gfap, Slc1a3, Slc1a2, Prkcd

Identifier: GO:0070777
Parent terms: is a aspartate transmembrane transport; is a D-amino acid transport
Child terms with annotated genes: D-aspartate import across plasma membrane (6)
